receptor antagonist activity
Homo sapiens, Gene Ontology annotations

The activity of a gene product that interacts with a receptor to decrease the ability of the receptor agonist to bind and activate the receptor.

Identifier: GO:0048019
Parent terms: is a signaling receptor inhibitor activity
Child terms with annotated genes: interleukin-1 receptor antagonist activity (3); activin receptor antagonist activity (2); chemokine receptor antagonist activity (1)
Aspect: molecular function
Evidence codes: IBA biological aspect of ancestor; IDA direct assay; IEA electronic annotation; ISS sequence or structural similarity; NAS non-traceable author statement; TAS traceable author statement

Genes annotated directly (11):
- ADH7 (alcohol dehydrogenase 7 (class IV), mu or sigma polypeptide): enables, IDA PMID:9600267
- AGRP (agouti related neuropeptide): enables, IDA (part of positive regulation of appetite; part of negative regulation of adenylate cyclase-activating G protein-coupled receptor signaling pathway; occurs in extracellular region; has input MC4R) PMID:15927146; IDA (part of regulation of feeding behavior; part of negative regulation of adenylate cyclase-activating G protein-coupled receptor signaling pathway; has input MC3R) PMID:9311920
- AGTR2 (angiotensin II receptor type 2): enables, TAS PMID:17159079
- ASIP (agouti signaling protein): enables, ISS; IEA
- DKK1 (dickkopf Wnt signaling pathway inhibitor 1): enables, IDA PMID:20723538; IBA
- ESR2 (estrogen receptor 2): enables, NAS PMID:9671811
- IL18BP (interleukin 18 binding protein): enables, TAS PMID:11890646
- LRPAP1 (LDL receptor related protein associated protein 1): enables, TAS (has input LRP1) PMID:14645246; IDA PMID:8083232; IEA; IBA
- MT-RNR2 (mitochondrially encoded 16S RNA): enables, IDA PMID:15153530; IBA
- WFIKKN1 (WAP, follistatin/kazal, immunoglobulin, kunitz and netrin domain containing 1): enables, IDA (has input GDF11; has input UniProtKB:O08689) PMID:21054789; IBA; IEA
- WFIKKN2 (WAP, follistatin/kazal, immunoglobulin, kunitz and netrin domain containing 2): enables, IDA (has input GDF11; has input UniProtKB:O08689) PMID:21054789; IBA; IEA

Genes annotated directly: enables, IBA (16):
MTRNR2L13, DKK2, DKKL1, MTRNR2L10, MTRNR2L7, MTRNR2L2, MTRNR2L3, MTRNR2L5, MTRNR2L1, DKK3, MTRNR2L4, DKK4, MTRNR2L8, MTRNR2L9, MTRNR2L6, MTRNR2L11

Complexes and other annotated entities (1):
- Interleukin-18 decoy complex: enables, IDA PMID:35398099

Further genes annotated to more specific terms (6):
CCL5 IL36RN IL1RN PXDN IGSF1 FST
